Disease: Essential thrombocythemia
Species: Homo sapiens
Database: Orphanet rare diseases and associated genes
Description: Essential thrombocythemia (ET) is a myeloproliferative neoplasm (MPN) characterized by a sustained elevation of platelet number (> 450 x 109/L) with a tendency for thrombosis and hemorrhage.
Identifier: ORPHA:3318
Parent terms: is a Myeloproliferative neoplasm; is a Rare thrombotic disorder due to an acquired platelet anomaly

Associated genes (6):
- CALR (calreticulin): disease-causing somatic mutation(s), PMID:24325256 PMID:24325359
- JAK2 (Janus kinase 2): disease-causing somatic mutation(s), PMID:21653328 PMID:21825979
- MPL (MPL proto-oncogene, thrombopoietin receptor): disease-causing somatic mutation(s)
- SH2B3 (SH2B adaptor protein 3): disease-causing somatic mutation(s), PMID:21653328 PMID:21825979
- TET2 (tet methylcytosine dioxygenase 2): biomarker tested, PMID:19262601 PMID:23781511
- TP53 (tumor protein p53): biomarker tested, PMID:9258660 PMID:21653328 PMID:20068225
